Set: Peripheral sensory axonal neuropathy
Species: Homo sapiens
Database: Enrichr library DisGeNET
Set type: genes associated with a disease
Resource: https://www.disgenet.org

Genes (13):
NEFH HINT1 POLG PIEZO2 AIFM1 ATL3 FGF14 FXN PRICKLE1 GAN KLC2 GJC2 TWNK
